# spermatogenic failure 10

Organism: Rattus norvegicus
Source: Rat Genome Database disease ontology annotations
Evidence codes: ISO sequence orthology

A spermatogenic failure that is characterized by defects in the annulus or the ring-like structure located at the distal end of the flagellar midpiece the autosomal dominant inheritance of that has material basis in mutation in the SEPT12 gene on chromosome 16p13.

Genes annotated directly (1):
- Septin12 (septin 12): ISO from OMIM; ISO from ClinVar PMID:25741868

Identifier: DOID:0070178
Synonyms: spermatogenic failure with defective sperm annulus; SPGF10
Parent terms: is a autosomal dominant disease; is a spermatogenic failure
